# KLF14 (KLF transcription factor 14)

Organism: Homo sapiens
Source: TransmiR v3, literature

Activated microRNAs (2):
- hsa-mir-1283-1: HEK-293T, ChIP, Luciferase reporter assay; PMID 36752341
- hsa-mir-27a: THP-1, ChIP; PMID 31518965
